Guide to Pharmacology Chemical Ligands of Receptors
Organism: Homo sapiens
Source: Harmonizome
Chemical ligand-receptor interactions curated by experts

## silodosin
Genes: ADRA1A, ADRA1B, ADRA1D

## levonorgestrel
A 17beta-hydroxy steroid that has formula C21H28O2. (Chemical Entities of Biological Interest Ontology, CHEBI_6443)
Genes: PGR

## methocarbamol
Genes: CA1

## MRS1220
Genes: ADORA2B, ADORA3

## SHA 68
Genes: NPSR1

## duloxetine
Genes: HTR2A, HTR2C, HTR6, SLC6A2, SLC6A4

## acetaldehyde
The aldehyde formed from acetic acid by reduction of the carboxy group. It is the most abundant carcinogen in tobacco smoke. (Chemical Entities of Biological Interest Ontology, CHEBI_15343)
Genes: TRPA1

## ALX 1405
Genes: SLC6A5

## MRS1754
Genes: ADORA1, ADORA2A, ADORA2B, ADORA3

## urotensin 1 (fish)
Genes: CRHR1, CRHR2

## ALX 1393
Genes: SLC6A5

## compound 4 [PMID:23083103]
Genes: P2RY12

## brucine
A monoterpenoid indole alkaloid that has formula C23H26N2O4. (Chemical Entities of Biological Interest Ontology, CHEBI_3193)
Genes: CHRM1, CHRM2, CHRM3, CHRM4, CHRM5

## bambuterol
Genes: BCHE

## omeprazole
A racemate comprising equimolar amounts of (R)- and (S)-omeprazole. (Chemical Entities of Biological Interest Ontology, CHEBI_7772)
Genes: ATP4A, CLCN2

## azathioprine
A thiopurine that is 6-mercaptopurine in which the mercapto hydrogen is replaced by a 1-methyl-4-nitroimidazol-5-yl group. It is a prodrug for mercaptopurine and is used as an immunosuppressant, prescribed for the treatment of inflammatory conditions and after organ transplantation and also for treatment of Crohn's didease and MS. (Chemical Entities of Biological Interest Ontology, CHEBI_2948)
Genes: PPAT

## pramipexole
A member of the class of benzothiazoles that is 4,5,6,7-tetrahydro-1,3-benzothiazole in which the hydrogens at the 2 and 6-pro-S-positions are substituted by amino and propylamino groups, respectively. (Chemical Entities of Biological Interest Ontology, CHEBI_8356)
Genes: DRD2, DRD3

## NPY-(20-36) (pig)
Genes: NPY2R

## vMIP-I
Genes: CCR8

## 2-iodo-melatonin
Genes: MTNR1A, MTNR1B

## fenofibrate
A chlorobenzophenone that is (4-chlorophenyl)(phenyl)methanone substituted by a [2-methyl-1-oxo-1-(propan-2-yloxy)propan-2-yl]oxy group at position 1 on the phenyl ring. (Chemical Entities of Biological Interest Ontology, CHEBI_5001)
Genes: PPARA

## MRS2957
Genes: P2RY6

## nomifensine
Genes: SLC6A2, SLC6A3

## dextroamphetamine
Genes: SLC6A2, SLC6A3, TAAR1

## MRL24
Genes: PPARG

## galanin(7-29) (pig)
Genes: GALR1, GALR2, GALR3

## FK-788
Genes: PTGIR

## diltiazem
A 5-[2-(dimethylamino)ethyl]-2-(4-methoxyphenyl)-4-oxo-2,3,4,5-tetrahydro-1,5-benzothiazepin-3-yl acetate in which both stereocentres have S configuration. A calcium-channel blocker and vasodilator, it is used as the hydrochloride in the management of angina pectoris and hypertension. (Chemical Entities of Biological Interest Ontology, CHEBI_101278)
Genes: CACNA1C, CACNA1F, CACNA1S, KCNA1, KCNA7, KCNC1

## ketoconazole
A N-carbonylpiperazine that has formula C26H28Cl2N4O4. (Chemical Entities of Biological Interest Ontology, CHEBI_48339)
Genes: KCNA10

## 3-keto-lithocholic acid
Genes: NR1I2, VDR

